Organism: Mus musculus
Source: PathWhiz, Enrichment Map gene sets
Note: members projected from human orthologs

Genes (9):
Impa1, Inpp1, Inpp4a, Ip6k2, Ipmk, Isyna1, Itpka, Nudt4, Ppip5k1

Pathway: Inositol Phosphate Metabolism
Identifier: PW088427
